OMIM Gene-Disease Associations
Organism: Homo sapiens
Source: Harmonizome
Disease- or phenotype-causing gene mutations for heritable human diseases or phenotypes curated from biomedical publications

## cerebral palsy, spastic quadriplegic, 1
Genes: GAD1

## gustavson syndrome
Genes: GUST

## acromegaloid features, overgrowth, cleft palate, and hernia
Genes: AOCH

## osteopetrosis, autosomal recessive 5
Genes: OSTM1

## {nicotine dependence, protection against}
Genes: GABBR2, SLC6A3

## left ventricular noncompaction 7
Genes: MIB1

## deafness, dystonia, and cerebral hypomyelination
Genes: BCAP31

## ciliary dyskinesia, primary, 23
Genes: ODAD2

## mental retardation, x-linked, syndromic, claes-jensen type
Genes: KDM5C

## ?glycogen storage disease xv
Genes: GYG1

## leber congenital amaurosis 2
Genes: RPE65

## glycogen storage disease xii
Genes: ALDOA

## ceroid lipofuscinosis, neuronal, 8, northern epilepsy variant
Genes: CLN8

## [skin/hair/eye pigmentation 5, dark/fair skin]
Genes: SLC45A2

## {neuroblastoma, susceptibility to, 5}
Genes: NBLST5

## night blindness, congenital stationary, autosomal dominant 1
Genes: RHO

## amyloidosis, 3 or more types
Genes: APOA1

## ?familial cold autoinflammatory syndrome 4
Genes: NLRC4

## erythrocytosis, familial, 3
Genes: EGLN1

## chondrodysplasia with platyspondyly, distinctive brachydactyly, hydrocephaly, and microphthalmia
Genes: HDAC6

## left ventricular noncompaction 2
Genes: LVNC2

## cone-rod dystrophy 16
Genes: CFAP418

## xeroderma pigmentosum, group f
Genes: ERCC4

## ?microcephaly 10, primary, autosomal recessive
Genes: ZNF335

## orofacial cleft 14
Genes: OFC14

## weill-marchesani syndrome 3, recessive
Genes: LTBP2

## glaucoma 3, primary infantile, b
Genes: GLC3B

## hematuria, familial benign
Genes: COL4A4

## charcot-marie-tooth disease, axonal, type 2k
Genes: GDAP1

## immunodeficiency 38
Genes: ISG15

